# ER membrane insertion complex

Organism: Homo sapiens
Source: Enrichr library Jensen COMPARTMENTS
Set type: proteins located in a subcellular compartment
Resource: http://compartments.jensenlab.org/

Genes (250):
ABHD16A, ACAA2, ACAP2, ACRV1, ACSS2, ADRM1, AHCYL1, AMFR, ANGPT2, ANXA8, ANXA8L1, APOM, ARL6, ASH1L, ATG10, ATP6V1G2, ATRN, AVEN, BAG1, BAG3, BAG4, BAG5, BAG6, BRCA1, BTNL2,
C1QTNF6, C6orf47, CA8, CAB39, CAMKK1, CAMLG, CARS2, CAVIN4, CCHCR1, CCK, CCL21, CCN6, CD248, CD4, CD79A, CD8A, CEACAM5, CERS4, CHRNA3, CHRNA5, CLPTM1L, COMMD3, COQ7, COQ8A, COQ8B,
CRB1, CRP, CRPPA, CSN3, CTCFL, CTSB, CYP3A5, DCXR, DDX39A, DDX39B, DERL2, DHFR, DNAAF10, DNAJB1, DNAJC14, DNAJC22, DNAJC24, DNAJC27, DNAJC28, DXO, EBLN2, ELOA3P, F2, FABP1, FAF2,
FAM13A, FAT2, FBXL15, FBXW2, FDPS, FOLR1, FXR1, GADD45G, GET1, GET3, GET4, GGPS1, GLRA1, GNAT1, GNAT2, GNAT3, GNG7, GON4L, GPANK1, GPR161, GRM6, HAVCR2, HHIP, HIGD1A, HLA-A,
HLA-B, HLA-DMB, HLA-DPB1, HSA-LET-7F-5P, HSPA13, HSPA14, HSPA2, HSPA4, HSPBP1, HSPD1, IER3, INHA, INS, KLHL27, KLRD1, LAG3, LARS2, LATS1, LGALS9, LIPN, LSM2, LTA, LTB, LTN1, LY6G5C,
LY86, LZTR1, MAP1S, MAPK13, MAPK7, MAPKAP1, MAPKAPK5, MICA, MICB, MIEF1, MIEF2, MOB2, MSH5, MUC21, MUCL3, NCBP3, NCR2, NCR3, NDUFA6, NELFE, NOP58, NPLOC4, NUPR1, OFD1, OSBP2,
OXSM, PALB2, PAM16, PBX2, PBX3, PCCB, PDP1, PDXP, PF4V1, PGK2, PGLS, PHF14, PID1, PNMA2, PRCC, PRKCH, PRRC2A, PSMD4, PSORS1C1, PTPN22, PURB, PXT1, PYM1, RASD2, RBM15,
RBMX, REG4, REN, RFK, RFX6, RHNO1, RNF126, RNF138, RNF139, RNF5, RNGTT, RPS25, SAV1, SEC31A, SEC61B, SERINC3, SERTAD3, SFTPA1, SGTA, SHPK, SLC25A18, SLC27A5, SLC7A3, SMPD3, SNORA22,
SOX2, SP6, SP9, SPDEF, SPEN, TAF1B, TCTA, TENT5A, TERT, TFPI, TFRC, TG, TGM4, THEM4, THEM5, TNF, TNFRSF10A, TNFRSF25, TRA2B, TRD-GTC9, TRI-AAT9, TRIM10, TRIM37, TRIM40, TRO,
TRPM5, TRPM6, TRPS1, TRPV1, TSKU, UBAC1, UBASH3B, UBL4A, UBQLN4, UIMC1, USF3, VARS1, VARS2, VWA7, WHR1, WWOX, XIRP1, XK, XYLB, ZBTB12, ZBTB32, ZFAND2B, ZNF311, ZNF395, ZSCAN23
